Organism: Homo sapiens
Source: Probes & Drugs

Targets (5):
- RORC (RAR related orphan receptor C): biochemical pActivity 6.1
- FFP: biochemical pActivity 4.85
- AMPC: biochemical pActivity 5.95
- HPGD (15-hydroxyprostaglandin dehydrogenase): biochemical pActivity 4.5
- ALDH1A1 (aldehyde dehydrogenase 1 family member A1): biochemical pActivity 7.6

Compound: PD232131
